Organism: Homo sapiens
Source: Alliance of Genome Resources disease annotations
Evidence codes: IAGP association of genotype and phenotype

Associated genes (1):
- CD81 (CD81 molecule): implicated, IAGP

Disease: common variable immunodeficiency 6
A common variable immunodeficiency that has material basis in homozygous mutation in the CD81 gene on chromosome 11p.
Identifier: DOID:0081149
Synonyms: ANTIBODY DEFICIENCY DUE TO CD81 DEFECT; CD81-RELATED CONDITION; CVID6
Parent terms: is a autosomal recessive disease; is a common variable immunodeficiency
